GO term: DNA-templated transcription initiation
Species: Schizosaccharomyces pombe
Database: Gene Ontology annotations
Description: The initial step of transcription, consisting of the assembly of the RNA polymerase preinitiation complex (PIC) at a gene promoter, as well as the formation of the first few bonds of the RNA transcript. Transcription initiation includes abortive initiation events, which occur when the first few nucleotides are repeatedly synthesized and then released, and ends when promoter clearance takes place.
Identifier: GO:0006352
Synonyms: DNA-dependent RNA polymerase complex assembly at promoter; DNA-dependent transcription, initiation; DNA-templated transcription, initiation; initiation of DNA-dependent transcription; initiation of transcription, DNA-dependent
Parent terms: is a RNA biosynthetic process; part of DNA-templated transcription
Child terms with annotated genes: DNA-templated transcriptional start site selection (1); transcription initiation at RNA polymerase I promoter (22); transcription initiation at RNA polymerase II promoter (142); transcription initiation at RNA polymerase III promoter (27); transcription initiation at mitochondrial promoter (3); transcription preinitiation complex assembly (17)
Aspect: biological process
Evidence codes: IBA biological aspect of ancestor; IEA electronic annotation

Genes annotated directly (3):
- sua7 (transcription factor TFIIB): involved in, IEA; IBA
- brf1 (transcription factor TFIIIB subunit Brf1): involved in, IEA; IBA
- tbp1 (TATA-binding protein): involved in, IEA; IBA

Genes annotated directly: involved in, IEA (9):
taf4, rpb4, taf12, rpc25, rpb7, rpc17, taf9, taf10, rpa43

Further genes annotated to more specific terms (168):
abo1, abo2, act1, ada2, alp13, alp5, arp42, arp5, arp6, arp8, arp9, asf1, ash2, bdf1, bdp1, clr6, cmb1, cph1, cph2, cti6, dep1, elc1, gcn5, hap2, hfi1,
hmo1, hrp1, hrp3, iec1, iec3, iec5, ies2, ies4, ies6, ino80, ker1, laf1, laf2, mcs2, mcs6, med14, med8, mot1, msc1, mtf1, mug165, nap1, ncb2, ngg1, nht1,
nts1, nuc1, pmh1, png3, pof4, prw1, pst1, pst2, pst3, ptr8, rad15, rox3, rpa12, rpa2, rpa49, rpb1, rpb10, rpb11, rpb2, rpb3, rpb5, rpb6, rpb8, rpb9, rpc1,
rpc10, rpc11, rpc19, rpc2, rpc31, rpc34, rpc37, rpc40, rpc53, rpc82, rpo41, rrn10, rrn11, rrn3, rrn5, rrn6, rrn7, rsc1, rsc4, rsc58, rsc7, rsc9, rxt2, rxt3, sdc1,
sds3, set1, sfc1, sfc2, sfc3, sfc4, sfc6, sfc7, sfc9, sfh1, sgf11, sgf29, sgf73, shg1, snf21, snf22, snf30, snf5, snf59, sol1, spf1, spp27, spt20, spt3, spt7,
spt8, srb4, srb6, ssl1, ssr1, ssr2, ssr3, ssr4, sus1, swc2, swc3, swc4, swc5, swd1, swd2, swd3, swr1, taf1, taf11, taf13, taf2, taf3, taf5, taf51, taf6,
taf7, taf8, tfa1, tfa2, tfb1, tfb2, tfb4, tfb5, tfb6, tfg1, tfg2, tfg3, toa1, toa2, tra1, ubp8, vps71, yaf9
